# Nek3

Organism: Mus musculus
Source: miEAA, NPInter precursor

microRNAs (2):
- mmu-mir-27b
- mmu-mir-27a
